pelvic ganglion VAChT neuron, peripheral nervous system
Homo sapiens, Human Reference Atlas ASCT+B tables

Located in: pelvic ganglion
Organ: peripheral nervous system
References: Alsaid (2009) http://dx.doi.org/10.1111/j.1469-7580.2009.01071.x; http://dx.doi.org/10.1111/j.1469-7580.2009.01071.x

Protein markers (1):
SLC18A3
